Organism: Xenopus tropicalis
Source: Gene Ontology annotations
Aspect: biological process
Evidence codes: IBA biological aspect of ancestor; IEA electronic annotation; ISS sequence or structural similarity

Genes annotated directly (2):
- eif3a: acts upstream of or within, ISS; IEA | involved in, IBA
- eif5: involved in, IBA

Genes annotated directly: acts upstream of or within, IEA (12):
eif3f, eif3m, eif3i, eif3e, eif3l, eif3b, eif3d, eif3j, eif3h, eif3g, eif3k, eif3c

GO term: formation of cytoplasmic translation initiation complex
Joining of the large ribosomal subunit with the translation preinitiation complex, with release of IF2/eIF2 and IF3/eIF3 or IF5B/eIF5B. This leaves the functional ribosome at the AUG, with the methionyl/formyl-methionyl-tRNA positioned at the P site.
Identifier: GO:0001732
Synonyms: cytoplasmic translation initiation complex assembly
Parent terms: is a protein-RNA complex assembly; part of cytoplasmic translational initiation
